Gene set: protein localization to plasma membrane
Species: Danio rerio
Database: FishEnrichr library Phenotype GeneRIF Predicted zscore
Set type: genes predicted for the term from their co-expression with genes already linked to it

Genes (31):
abrab, cdx1b, diaph2, dll4, egfra, epas1b, fat1a, guca1ab.1, guca1c, heg1, hs3st3l, il6st, kdm6ba, kdr, kdrl, ldb2a, lef1, lrp5, macf1a, mef2ca, mul2, notch1b, rho, rhol, scube1,
smad3a, smad7, tgfb1a, tie1, tll1, zdhhc16a
